Organism: Xenopus laevis
Source: Alliance of Genome Resources disease annotations
Evidence codes: IEA electronic annotation

Associated genes (2):
- tgfbi.L (transforming growth factor beta induced L homeolog): implicated via orthology, IEA based on TGFBI (Hsa)
- tgfbi.S (transforming growth factor beta induced S homeolog): implicated via orthology, IEA based on TGFBI (Hsa)

Disease: granular corneal dystrophy 2
An corneal granular dystrophy that is characterized by recurrent erosions and stellate or thorn-like opacification located in the cornea, hyaline and amyloid deposits in the stroma, and progressive vision loss later in life, and has material basis in autosomal dominant inheritance of mutation of transforming growth factor beta-induced gene on chromosome 5q31.1, which encodes keratoepithelin. Abnormalities lead to increased hyaline and amyloid protein deposition and disruption of the corneal surface.
Identifier: DOID:0060444
Synonyms: ACD; Avellino corneal dystrophy; CDA; CGD2; combined granular-lattice corneal dystrophies; combined granular-lattice corneal dystrophy
Parent terms: is a granular corneal dystrophy
